# negative regulation of receptor signaling pathway via STAT (GO:1904893)

Organism: Rattus norvegicus
Source: miEAA, GO Annotations indirect mature

microRNAs (1):
rno-miR-27a-5p
